Gene set: ENC1
Species: Homo sapiens
Database: Harmonizome dataset Pathway Commons Protein-Protein Interactions
Description: ectodermal-neural cortex 1 (with BTB domain). This gene encodes a member of the kelch-related family of actin-binding proteins. The encoded protein plays a role in the oxidative stress response as a regulator of the transcription factor Nrf2, and expression of this gene may play a role in malignant transformation. Alternatively spliced transcript variants encoding multiple isoforms have been observed for this gene. [provided by RefSeq, Feb 2012] (NCBI Entrez Gene Database, 8507)
Link: http://www.ncbi.nlm.nih.gov/gene/8507
Set type: interacting protein
Association: protein-protein associations from low-throughput or high-throughput protein-protein interaction data
Measurement: association by data aggregation

Genes (14):
RBX1 NACC1 HSP90AB1 TGFBR1 CUL3 NUDCD3 HSP90AA1 ACTB SNCA NFE2L2 UBC KEAP1 RB1 HNF4A
